microRNA set: CTD-2349P21.5
Species: Homo sapiens
Database: miEAA, NPInter mature

microRNAs (4):
hsa-miR-485-3p hsa-miR-6884-5p hsa-miR-670-5p hsa-miR-28-3p
